Phenotype: primitive olfactory epithelium
Species: Danio rerio
Database: ZFIN single-gene phenotypes, by affected structure or process
Identifier: ZFA:0001431
Parent terms: is a anatomical entity; is a epithelium; part of olfactory placode
Aspect: zebrafish anatomy

Genes whose perturbation gives this phenotype (1):
- spint2 (serine peptidase inhibitor, Kunitz type, 2): (decreased amount) spint2<fr49/fr49> (TL) ZDB-PUB-210409-12
